Supramammillary nucleus, medial part
Mus musculus (genes given as human orthologs), Harmonizome dataset Allen Brain Atlas Adult Mouse Brain Tissue Gene Expression Profiles

Set type: tissue
Association: gene-tissue associations by differential expression of gene across tissues
Measurement: gene expression by in situ hybridization

High expression (1067):
B4GALT4, DENND2B, GRM2, HPN, AADAT, MYOCD, MYNN, NOS3, FRMD5, DNASE1L3, BRI3, BTLA, C1orf50, RSAD2, IL4R, SULT1C3, SERPINI1, IGF2, TSLIG2, RAD51D, AFF3, NIM1K, CLDN8, TMEM145, BMP10,
CDK20, COL4A1, STXBP2, AMDHD2, SPACA7, PITX2, CD44, C2orf80, CRISPLD1, TBC1D32, S100A4, CNTN5, NEDD9, FASTKD4, DENND4B, LYSMD3, AHCTF1, PPEF2, GLB1L, JPH2, ALDH16A1, C2, BRINP3, NXPH4, TSPAN3,
RPRM, SKIDA1, NKG7, PIK3R4, ENPP1, DNER, FGF23, VPS16, CD163, MEOX1, NTM, NECAP2, APOF, NRSN1, BATF3, IZUMO1, ARMC12, LY6G5B, UPF3B, CST5, CNR2, MYOM3, SERPINB12, CPSF4L, CCIN,
RNF41, ZG16, C3, ARFIP1, HIF1A, KCNQ1, RAB22A, RWDD4, CALCRL, C3orf52, SELL, RTP2, AVPR1A, NOTCH4, TMEM196, PLET1, BMP2, STK4, DNM2, LSM11, IER3, SLC44A4, ANKMY2, CHRNA5, FBP2,
FBLIM1, BDNF, VANGL2, MBD3L1, ARHGAP6, SLC6A19, OR52D1, NOM1, TMEM95, G6PC1, CCL24, CEP41, WDHD1, BRCA1, RPS27L, KATNA1, TYW5, CDC25A, RALYL, UEVLD, C18orf54, AK1, CENPM, SLC13A3, IFT70A,
CCL19, ADAMTS2, DPH2, TAP2, PRKAA2, CHRM5, RYR3, AUNIP, NUP155, MAGEB1, TAF9, ZFP82, ZFAND2B, SEC61B, RFX7, FHL5, MYPN, EXOSC3, SPMAP2L, SERPINA10, AIF1L, CAPS2, PATE2, MED7, ITGA11,
GABRG2, DUSP2, CDH5, MAGEB18, MRPS35, PRRX1, CDCA7, SDCBP2, REPS2, MRPL32, AVPR2, TGIF2, KRT31, HECA, EPHX3, POU2F2, CD300C, ETAA1, RABL3, AKT1, TMEM79, PILRA, COL4A5, PTGIS, MPPED2,
SLC5A11, MAP7D3, VWA1, GRM6, NDOR1, LBX1, MYH7, RABAC1, EXOSC5, SCARF2, EPHB1, POF1B, NRP2, NKPD1, NAA50, GNAO1, DUSP13B, ZBTB37, AADAC, STAT5A, MIOX, LEP, CDKL4, CARTPT, C1QTNF2,
TNFSF15, FAM161B, ZNF518B, CDT1, GNMT, BTF3L4, KEAP1, MFAP2, SMIM5, ETFB, MYLK, CCDC177, CNGA4, TMPRSS6, SLC15A3, SLC26A1, PLA2G10, GLS, SERPIND1, PGLYRP1, C1D, SPTSSB, PDGFRB, SAMSN1, CST11,
PLEKHF2, RPL37, FGF19, GALM, CCL4, SERPINA11, OC90, TSPAN17, OR5J2, ARHGAP10, C1GALT1, NFIL3, ERCC8, NCAPH2, GGCX, SIRT3, ORMDL3, INTS8, IGSF1, CES4A, KLHL5, CDC42EP5, ITGAM, FXYD5, CD93,
ERAS, PGM2, FGB, FTCD, TRAF3IP2, C1S, FOXB1, HP1BP3, SLC71A2, IRF1, TSPAN8, BOLL, COQ4, FGF3, GSPT2, RPP21, BLOC1S4, FGF2, PRG2, SLC5A9, ADM, EXOC6, IPO9, CLDN5, KLHDC3,
TEX11, ADAMTS12, ITLN1, D2HGDH, DNAAF5, TRAPPC2, TMEM273, MACROD1, GZMK, SPMAP1, PLA2R1, CRIP1, PITHD1, RALA, GABRP, DNAJB13, SAV1, SPIC, AXL, SLC46A3, OR8I2, MASP2, CMC2, OR52H1, MPZL2,
MYL9, CLIP2, LMNA, TMEM117, PTPRCAP, TLR1, WDR55, HMGCS2, P4HTM, PROM2, DGKA, TMEM184B, ZNF410, ACTR10, CP, KMT5C, KLHL42, TMEM185B, SRD5A1, EDDM3B, UQCRC1, MYO5B, CCSER1, CCNE2, HSD17B2,
RGS1, ATP4A, MRC1, CLSTN2, TKT, KLK3, TIMP1, SRMS, KMO, HNRNPC, TMEM14C, PWP1, GPHN, BBS10, CSHL1, SLC25A35, ORC5, FCGRT, CFAP418, VWF, PTGR2, COL11A1, VTN, HPRT1, EYA4,
LAIR1, NUTF2, ACRV1, TGS1, PARVG, MTMR9, NUPR1, GJD4, ABCC9, TSLIG1, CCL2, DPPA4, PIPOX, COMMD8, LRRC42, RGMA, CRTAC1, CERT1, FMOD, DCAF11, ERBB4, AP5B1, LMO4, SERPINA7, PTS,
POLE, ZBTB49, CCDC127, GDPGP1, CATSPER3, IL1RN, C14orf93, SLC33A1, TRAM2, ANKS6, KCNK18, C5AR2, MMP27, AFM, ZDHHC4, SNAPC4, PRDM9, ZNF354A, MAFG, SEMA5A, DNAJC1, DCN, HJV, PTP4A3, HK3,
CLDN10, NMRAL1, VASH1, RNF152, SLC25A11, ARMC7, UPK1B, SYT4, MAN2A1, TRAP1, OR7C2, SLC25A24, ITGAL, MS4A8, CRIPTO, TRAPPC5, POLE3, CHRNB1, RGS6, OLFML3, FAM76B, OR1Q1, CD19, MAGEB16, DPH6,
PPP1R14D, PTPN13, ACTL7B, SYNE2, ATP7A, CHTF18, FGFBP3, NKAIN4, MYOZ1, CPNE3, ARRDC2, ZNF567, LMBRD1, DPF2, RAB29, TMLHE, RBMX2, LRIT2, UMOD, VKORC1, RHPN1, NLRP2, SNX11, NIPSNAP2, NCAM2,
LRCH1, SRGAP1, METTL22, HYAL1, UHRF1, SH3PXD2A, THUMPD1, CNNM3, ZC2HC1C, S100A6, SCAMP4, PKD1L1, PTGDS, PLCB3, SLC7A6OS, WDR46, SLC6A13, FLT1, COMMD3-BMI1, USH2A, PELI2, MYCBPAP, STAB1, CD74, TNFAIP2,
SLC6A12, CARF, ADAT2, EIF2S2, RNASE2, ABCB11, ILDR1, SCARF1, RNF139, MPDU1, OGDH, MBL2, GLRX2, GBP5, PLAC1, NXPH1, SLC35D4, SERPING1, SLC25A32, LAMC1, DGKB, ATG2B, ASTL, HNMT, MTHFD2L,
GAST, PLSCR3, OR51F2, GHRHR, GLYR1, FOXL1, SH3TC1, EML6, ITPK1, MORN3, OPRM1, RBL1, LAMP3, BTG4, PLAUR, DPYSL5, RAB30, IMPA2, FAM181B, HYAL3, PLXDC2, SMS, FOXA1, KCNG2, USE1,
GEMIN4, ILF3, MFN2, TRMT11, KRT14, GPI, OAZ1, AATF, OR1B1, CUBN, PDZK1, CD5L, COL1A2, SNAPC3, NATD1, LCA5L, GPRC5A, YTHDF2, PTGER4, SERPINA12, PDE3B, CACNB2, VKORC1L1, SNCAIP, ASB15,
CNIH3, MYOC, SNX33, PPP4R1, IGFBP7, MKRN1, CMA1, THBD, LAD1, LRRK2, CTXN2, CTLA4, PFKM, LONP2, CDK18, AAR2, ACOT4, RHOH, KRTCAP2, TACR3, CCL22, ART4, MTHFR, MOGAT1, NFATC2IP,
HSPA13, USHBP1, BARHL2, PAH, ETFA, MYBPC2, PRSS50, PSMG2, NHLH1, RNF144B, PEG3, NT5E, CIMAP1C, LETMD1, HINT2, NPY, SEMA4G, CRTAP, WNT5A, RFC4, CLPTM1L, OR1L6, PPP1R16A, FKBP6, EPB41L4A,
ADAMTSL2, CRTC3, ANKRD24, DUSP12, ITIH5, GK2, SIRT5, CKAP2L, SHC1, CENPQ, NLRC4, TRIP11, SLC5A12, MPP4, ABCA6, RBBP8, AS3MT, ZFP42, TMCO4, MACROH2A1, PRAP1, RCBTB2, FCGR2B, IL4, FGL2,
CHRDL1, NCF1, MAPKAP1, MAST1, RHOC, MFSD2B, C11orf86, LYZ, SNX4, SMPD2, COL1A1, FGFR4, CCN2, NCAM1, EFR3B, RRH, ASF1B, IGBP1, EDEM1, CRISPLD2, CNTD1, BMX, MIA2, PKIA, CD320,
DERA, CXCL10, MYOT, SLC28A2, LOC100129361, HHAT, NOXA1, FGG, GRAMD2B, DDX39A, ILK, CREBZF, PNPLA2, CIITA, SLC51A, RAC2, PTGER1, C1orf54, PANX3, ZNF711, BGN, MATN3, GPX7, CMTM7, LTC4S,
POLD2, CHRNB2, ZIC5, COPG1, OSR1, LRRC10, CD274, TRIM63, GGT1, NLGN2, CAVIN2, LRRC8D, ASNSD1, CDHR2, NYAP2, FREM2, RIPPLY3, SLC16A5, ZFYVE16, EIF3I, CHIA, RXFP1, ZNF764, GPR22, GRN,
SERPINA5, NFATC3, FZD8, KMT5B, SCG2, CD69, RUSC2, ARID3B, CCDC32, SPINK1, ALPK1, TAS2R10, SNRPD2, ST8SIA3, CLCC1, DAPK2, TRAPPC12, CPXM2, PCDHA6, PCDH20, WDFY4, GP9, DUSP11, SLC35A5, STK3,
NLRP5, COL4A4, PRPF3, NTSR2, CXCR2, TSPAN10, SCGB3A1, PPP1R3D, TUBB3, UXT, KRTCAP3, C11orf24, EMG1, PCDH19, FBXL8, SRFBP1, USP9X, MAJIN, ANXA13, MGAT1, ACADVL, MRPL43, ABCD4, PRELID2, FXYD1,
TGFB2, TAFAZZIN, SPATS1, HYKK, MOGAT2, SLC28A3, FSCN3, CASP2, COX16, BDKRB2, PNLIP, PABPN1, DNAJB9, DPEP1, UMPS, ANPEP, ASPN, COL5A2, GPER1, IFNK, CNGA2, TRIM27, PLEKHM1, SHISAL1, CHPT1,
PCDH17, STEAP3, SMIM20, NFKBIL1, GNAT1, DNASE2, CAPN9, TRPV1, EGFLAM, SKA2, TARS1, FGFR3, AKAP10, SUV39H2, ZNF565, DCSTAMP, GLCE, PPM1M, GPR142, MYO10, RNF144A, EPHA8, AREG, P2RY14, SLC6A20,
REPS1, ZNF420, IFITM3, PDC, TOR1A, ARHGEF17, SPCS1, UGT2B28, RCAN2, CNBD2, SPESP1, H2AZ1, CDH22, ADGRV1, COL4A6, LOC102723899, LGALS3, MLF1, CFAP276, HPX, ZKSCAN5, CCL28, SCN10A, CMKLR2, NRP1,
BIRC5, ACADS, BAIAP2L2, ACER1, DCPH1, CLDN7, OR2T6, ANXA1, CD86, MACROH2A2, CNFN, NKTR, SLC22A13, CCNYL1, AQP2, PARP8, NOP56, NAT2, DNAJC19, ADH7, KLHL34, PKD2L1, WDFY3, HAUS7, CST8,
CDX2, ENPP5, CCDC61, CBX2, RETN, RNASE9, HDC, CACNA2D1, SLC43A1, PRMT6, CA3, CSK, ANKRD29, FMN1, SCNN1A, CD300LD, SEMA3C, MNMIP1, MTRF1L, KRABD3, MKLN1, EMP1, CXCL13, ABT1, MME,
TAPBPL, RCN2, RBM4B, ADCY3, NUFIP1, SHE, DPH7, NSG1, G3BP1, CDADC1, CRABP1, CYP7A1, RPL23, MBNL2, FAM114A2, CXorf66, SLCO1A2, NAV1, RHPN2, ARHGAP29, NAA60, JADE1, LSM14A, MAD2L1, TM2D3,
GJB6, KIAA1328, RCC1L, ZC3H8, DCLRE1C, IGFBP3, LRRC25, FZD2, CTSK, MEI1, TBC1D10B, AP2A1, OR2C1, CYP8B1, MRPS34, PLEKHH2, SLC46A2, CUL1, CDH16, SLC7A5, GNG5, CUL7, PUM3, NIPSNAP3A, NDUFA2,
KIT, COP1, RMDN1, TGFB1I1, TP53RK, LMBR1, ARRDC1, NAGA, GJB5, GDPD4, EIF4EBP1, SACK1H, P2RX1, F2, CALR3, PTHLH, BET1, TSPEAR, FGF21, NTSR1, DALRD3, HLA-DQA1, TNFAIP6, SARDH, PHETA2,
SLC24A3, TMPRSS7, XIRP1, PHKB, CYP7B1, ZNF454, DAAM2, CYSRT1, C4orf33, MED1, PLXNC1, HAUS6, IL31RA, EGFR, UBL5, ACE, PTCHD3, PDGFRA, ABCG2, TMEM100, VAV1, POLD1, GRB7, CD180, CSN2,
ZNF777, APH1B, A1BG, ANTXRL, TRIM6-TRIM34, NAA20, CMPK1, SH3KBP1, ZNF639, STAT3, PEAR1, OPN1LW, TNS2, CPA5, CCDC81, TIGD3, LARP1, DMRTB1, AARSD1, PRSS41, SPAG1, C1orf74, PIK3C2B, CLCA2, BAIAP2L1,
KXD1, LRPAP1, SEPTIN5, SPAST, NDFIP1, NPDC1, ALKBH3, TXNRD2, TRMT6, CDC14A, PTH1R, TRIP13, HOXC9, MYH13, SLC35A1, PARP9, UBQLN2, VPS18, USP19, ZNF362, PRR5, SNAP47, CASP4, GASK1B, CAV1,
DCTN3, ABHD8, LOC730159, EEF1D, RNF115, GRM7, MFAP4, FOXF1, UTF1, BLOC1S1, YARS2, L2HGDH, ELOF1, TRPM8, PARP10, SERPINA1, ZSWIM3, BAP1, SEMA4A, NOTO, INAVA, UFSP1, ENG, TCEA2, SLC1A7,
KCNU1, CLNK, VLDLR, GPLD1, HSPA4, UNC119, BIRC3, CD209, SLCO6A1, FANK1, TXNIP, WDR73, ODF2L, NFYC, CCT6B, VAPB, WIF1

Low expression (531):
TESC SERTAD2 DSC1 SPOUT1 HEY1 THAP11 SLK PSMB10 GPR137C ABO GRIN2A CRIM1 DDX46 CFAP53 MSH3 RFT1 MAB21L4 METTL4 EHD1 RPS6KA1 SLC13A4 PIWIL1 DPM1 LGI1 LRRK1
PNPLA5 WDR89 HDAC4 SORBS1 DDX28 KNOP1 FBXW9 FNDC11 NDUFS4 ZNF775 PASK MLLT10 TYW1 PDE10A TCEANC2 SLC17A7 SIGLEC8 GALK2 LGALSL ZWILCH SLC26A9 CALHM6 ZNF112 SMARCE1 PHIP
RBM41 RUVBL2 APBA2 SNIP1 NPM2 MBTPS2 TRIM38 CRB2 MARK2 PMS2 PEBP4 CFAP69 IQCE MTDH RAB4B TEDC1 KLK8 CD40LG ABCE1 TTC21B CDHR5 PIN4 FBXO47 CDCP1 NSMCE3
PDCD10 ZNF48 B9D1 TATDN1 GCM2 DACT1 FAM221A TLN2 CPLX1 DIAPH1 LRRN4 FBXL20 LZTS1 PIWIL2 RP1 TUSC1 PHOSPHO1 PLCH2 DPP7 R3HCC1L TREH EIF4E3 TTC39B NMNAT1 BSN
MMP13 TDRP ASAP2 NSUN7 KPNA4 TMEM230 RAB33B RNF181 CEP76 ZNF707 HELZ MED9 SLC30A3 DEUP1 SUGCT ICA1 WDR82 TUT7 NOL8 PSPN EDA2R CFAP299 USP13 ULK4 GATAD2A
ZNF367 ATP9A SYTL1 PAN2 TFIP11 HEY2 EIF1AX ELAPOR2 MTMR3 CCDC93 SLCO2B1 YKT6 RNF4 ZKSCAN1 ZGRF1 KCTD17 ZDHHC8 UPK2 TOPBP1 TAB1 DACT2 DIXDC1 TMEM170A ATP5MF-PTCD1 MSC
GANC ZNF646 SALL2 TNFRSF25 MYO1F OIT3 HMGXB4 CTBP2 WDR13 H1-2 CKMT2 USP44 XPOT CFAP184 GEMIN6 SEC13 MCHR1 WWC2 SP2 CUL9 SLC45A4 LIN7B REG3A KNL1 MIA2
SMIM19 GADD45GIP1 PIGA LXN INSM1 THOC2 C16orf95 NPR3 RNF19A ANKRD9 MTIF3 IPPK ORMDL2 RNF207 STAP1 MTOR RHBDD3 CABCOCO1 ISG20L2 DUSP28 ZBTB45 ODAD3 ZNF322 OLFM4 PLA2G4D
DDX21 PLEKHO1 JAGN1 ATP4B GOLGA2 MRRF FBRSL1 DZIP1L SUN5 CCDC187 CENPC PSCA LKAAEAR1 SEC23IP TMEM71 BCL7A ATG14 DMAC1 C8G ACTR1B ZBTB25 THSD7A NAALADL1 BCOR MRPL46
LYSMD1 DNAI1 NQO1 CFAP107 SLC25A37 RNF20 HEBP1 RPRD2 ZNHIT2 PRDM10 MYORG SKIC3 IMP4 TMED7 GUF1 KRT4 CTCF SFXN5 CYP4A11 FRS2 DIMT1 EPN3 RGS20 GRK6 DCAF15
PPDPF SRL RIOX1 GLCCI1 GAREM1 FAM171A1 MANBAL THAP12 DIS3L ATP10A MAGI2 MSH2 BFSP1 MRPL49 CHM TMPRSS5 LACTB DCLK1 DAZAP2 GPR63 TMEM102 PLA2G5 ZAR1 STYXL2 SEC14L4
HAUS3 IL21R KLF8 TBR1 THNSL2 SLC7A8 AP1M1 CDKN2A CCR3 SPATA6 CYB5R2 LMTK2 SGCB GNA12 ZC3HAV1L GBA2 PAQR5 EIF5B FABP1 TBC1D22B NOL9 CDC37 SEC11A C3orf62 UBE3D
RAPGEF3 KCNA3 ENTREP2 YJU2B TRIM29 CLEC4F RANBP17 VPS33B IBTK HEBP2 ACE2 TGM5 FGD1 KLHL40 TIAM2 FAM163B ZNF516 IL13 ADTRP AMTN PI16 METTL15 EIF4E RBM20 PTGES
TSKS KLHDC1 LARP4B PHRF1 CTSG RAB11FIP2 KCTD2 RECQL4 ANKMY1 COPS7B NCKAP1L GIT1 REM2 TMEM151B CLCN2 TFAP2A PPP2R5E AP1AR SLC38A9 FES RIMS1 FOXI2 KCNG1 PSMD13 CFAP70
SPATA18 ARF4 HOXD3 SLC10A3 NAT10 TMEM61 OVOS2P FSTL4 OAS3 BORCS6 GEM PHYHIP RRP1B TNFSF12 MTPAP HEATR3 CLVS1 GIMAP6 NDUFB6 ZNF469 CNOT11 PCDHB8 UNC13D STIM2 CLMP
MRPS6 CCDC43 OTUD7B SLC25A16 CD8A CNKSR1 PPP1R3G CSNK2A2 XPO5 CSTF1 STAC CCL13 SLC7A14 CAPN3 DNMT3A CERS6 TMEM60 TSEN54 SAFB2 TENT4A TAB2 GPD1 CTDNEP1 DCTN6 RECQL
GJA3 RBP2 RTBDN ROS1 RRAGA RUBCN ENTPD7 MED26 SCO1 RPS6KA3 ARL14EPL NEK4 GDF11 TAF1C SLC4A11 IPO7 TRIM65 SF3B5 KAT6A GNPDA1 LYSMD2 DNAH10 MAP7 LYAR FGFR1OP2
SMC3 LIN54 NAA40 S100A5 GDPD1 MLEC TBC1D19 SLC36A3 ANKRD45 CAMK1G NPTX1 DCP2 CCDC87 TBC1D30 CDC42BPB TDP2 DNAI2 FAM135A ZNF710 RNF25 MCAT GATB FBXL15 LRIG2 PPIG
ABHD16B ZNF143 ZNF8 FYB2 GLMN BRPF1 SAP30L LOC101928220 CLMB CREBBP TMEM14A UBALD2 AMBRA1 CYP4A22 PRPF39 CENATAC VAC14 AIG1 YEATS2 DUSP5 NSMF SEL1L ZNF385B GPATCH1 ADGRG7
JAKMIP2 FLT4 CD70 SLC29A2 RDH14 RNF126 BOLA3 PAQR3 TMEM217 TMEM88 PIGX PAK1 GRAMD1B MED16 AFG3L2 LCMT2 TUBGCP4 ST3GAL2 GCNT3 SEPTIN9 ARAP3 TMEM132C DFFB KRT15 IHO1
TMCO6 CBR3 STAMBP CIPC METTL1 IGLON5 SMARCC1 ZBTB26 APCS TPRG1 COLEC11 CFAP91 H2BC18 GTPBP2 KLF13 SF3B1 PWWP2B TMED9 ZNF292 WARS2 JSRP1 MYOG TMEM114 IFT22 DDA1
MRPL30 FAM78A NMUR1 YIF1B HAT1 PRADC1
